# 5q- syndrome

Organism: Homo sapiens
Source: Enrichr library Rare Diseases GeneRIF ARCHS4 Predictions
Set type: genes associated with a disease
Resource: https://www.ncbi.nlm.nih.gov/gene/about-generif

Genes (200):
ADSL, AK2, ANP32B, APEX1, APRT, ATP5MC2, ATP5MF, ATP5MG, ATP5MJ, ATP5PO, BANF1, BCCIP, BTF3, C1QBP, CBX3, CCNA2, CCT4, CDC25A, CENPU, CENPW, CHCHD3, CKS1B, COMMD6, COX6B1, COX7C,
DDX21, DHFR, DUT, EEF1A1, EEF1B2, EEF1G, EIF3E, EIF3H, EIF3K, ELOB, ERH, FAU, FBL, GINS2, HINT1, HMGB2, HNRNPA1, HNRNPAB, HNRNPD, HNRNPF, IMPDH2, KHDRBS1, LDHB, LRRC75A, LSM2,
LSM3, LSM4, MCM2, MCM3, MCM4, MCM5, MCM7, MND1, MRPL11, MRPL20, MRPL51, NACA, NAP1L1, NDUFS5, NHP2, NME1, NME2, NOB1, NPM3, NUDT5, PA2G4, PAICS, PARP1, PCLAF, PDCD2,
POLR2F, PPIA, PPIH, PRDX6, PRMT1, PSMA4, PSMG1, PTMA, RAN, RANBP1, RBIS, RCC1, RCC2, RFC4, RNASEH2A, RPL10, RPL10A, RPL11, RPL12, RPL13A, RPL14, RPL15, RPL17, RPL18, RPL18A,
RPL19, RPL21, RPL22, RPL22L1, RPL23, RPL23A, RPL26, RPL27, RPL27A, RPL28, RPL29, RPL3, RPL30, RPL31, RPL32, RPL34, RPL35, RPL35A, RPL36, RPL36A, RPL36AL, RPL37, RPL37A, RPL38, RPL39,
RPL4, RPL41, RPL5, RPL6, RPL7, RPL7A, RPL8, RPL9, RPLP0, RPLP1, RPLP2, RPS10, RPS11, RPS12, RPS13, RPS14, RPS15, RPS15A, RPS17, RPS18, RPS19, RPS2, RPS20, RPS23, RPS24,
RPS25, RPS26, RPS27, RPS27A, RPS28, RPS29, RPS2P5, RPS3, RPS3A, RPS4X, RPS5, RPS6, RPS7, RPS8, RPS9, RPSA, RSL1D1, RSL24D1, RTRAF, SELENOH, SEM1, SERBP1, SMARCC1, SNRPA, SNRPB,
SNRPC, SNRPD1, SNRPD2, SNRPD3, SNRPF, SNRPG, SSB, SSBP1, SSRP1, STOML2, TFAM, TIMM13, TIMM8B, TMA16, TMA7, TMEM258, TOMM6, TOMM7, TPRKB, TRMT112, UBA52, UBL5, UQCR10, UQCRH, VRK1
